Disease: Miyoshi muscular dystrophy 3
Species: Xenopus laevis
Database: Alliance of Genome Resources disease annotations
Description: A Miyoshi muscular dystrophy that has material basis in mutation in the ANO5 gene on chromosome 11p14.
Identifier: DOID:0070201
Synonyms: Miyoshi myopathy 3; MMD3
Parent terms: is a autosomal recessive disease; is a Miyoshi muscular dystrophy
Evidence codes: IEA electronic annotation

Associated genes (2):
- ano5.S (anoctamin 5 S homeolog): implicated via orthology, IEA based on ANO5 (Hsa)
- ano5.L (anoctamin 5 L homeolog): implicated via orthology, IEA based on ANO5 (Hsa)
